# GATA20 binding targets (part 2 of 2)

Organism: Arabidopsis thaliana
Source: Plant Cistrome DAP-seq (O'Malley et al. 2016)
Assay: DAP-seq on PCR-amplified, unmethylated leaf genomic DNA
Peaks: 17519
Target rule: peak summit from 1,000 bp upstream to 200 bp downstream of the gene start

Genes with a peak near their start, continued:
AT3G29140, AT4G21105, AT2G28360, MEE27, AT3G27510, AT5G11400, AT3G03845, DRL1, AT3G21000, UGT80B1, HSP93-III, PDS3, AT4G30540, AT3G27400, AT3G10810, TFIIIA, AT5G52980, LETM2, U2AF35B, RLP29, VCR, AT1G30925, AT4G29850, AT1G61170, RSZ22,
AT5G24830, AT3G05440, AMY3, AT1G18340, ASHH3, AT2G15240, RVE1, PGM3, AT1G75160, CDC20.3, AT5G35995, HPR3, ABCC1, ACD32.1, AT4G03600, BRCA1, AT5G45200, XTH4, AT5G59900, AT1G16570, AT4G01170, AT5G41950, SCPL49, ZFP4, ASG2,
NAC023, AT1G52700, AT5G26912, AT5G61530, AT5G54870, WRKY36, AT2G20950, AT5G67150, AT1G79030, AT4G21215, AT5G44840, AT5G03050, AT1G07190, CSLD5, AT5G65120, BSK3, AT3G61390, MIR399e, SMZ, AT1G27530, NRPB9A, MPK5, AT5G51790, AT3G43430, BNS,
YLMG2, SAUR24, AT1G28190, AT3G47130, OASB, AT4G29490, AT1G74830, MKK10, MIR840, TUA3, AT3G60540, AT1G26900, AT4G20290, SQS1, AT5G15030, AT1G11630, AT5G42000, AT3G06710, AT4G10740, AT3G50685, AT5G63490, GPP1, AT4G10110, YLS2, AT2G28330,
AT4G35210, AT5G06470, AT1G22520, RWA3, SKD1, AT5G25100, AT1G67600, UBP27, AT1G79075, AT2G47380, AT4G32680, AT5G46595, AT1G22720, AT2G34580, AT1G13530, ARD1, AT1G61440, AT3G53690, AT3G46086, AT1G52910, XT1, CKL2, AT3G15410, AT3G20490, AT1G11220,
AT1G65820, scpl6, AT1G33810, AT3G01850, AT4G37900, AT4G35410, AT5G47435, AT1G67210, ATMIN7, AT4G08520, AT5G47229, AT5G34870, AT1G56553, GATA15, AT5G42840, AT5G23340, ARR3, AT4G03820, AT1G64295, GRF8, SS4, AT4G13820, AT4G18205, SCY2, TUB5,
AT2G16595, COG0212, MIR173, BS14A, AT5G52020, P1R1, RLP9, GAD2, AT2G40780, AT5G06550, GLCAK, AT4G09340, AT3G10310, AOS, AT3G51050, AT4G22370, NHL8, AT5G49945, AT5G56590, RPT2b, AT1G06580, AT3G19880, UMAMIT2, AT1G31240, RPK2,
AT1G67470, AT5G25320, U1A, AT5G35730, AT1G14070, AT3G27230, AT1G67480, TPS11, AT5G39250, AT3G63230, WIP1, AT1G78865, AT3G18620, AT1G02300, AT2G01600, AT1G60913, AT1G64010, MGP2, FYPP3, AT1G06980, KNATM, UBC27, AT4G14160, AT1G48160, SNRK2.3,
AT1G66070, UGD3, ASP5, CLE18, BET10, EIF3C, AT2G48100, AT4G26385, AT4G08351, CRK15, AT2G20590, AT1G60340, AT3G03990, AT2G21185, MIR842, AT4G29870, CCR1, AT5G22860, TCP9, SLP2, AT1G71070, GNA1, UCP3, AT2G45010, AT1G09200,
AT5G07730, AT3G32040, TOPP7, CCX4, AT5G38720, AT3G20920, AT3G10986, AT1G20070, AT2G31990, AT4G34690, AT5G54210, AT5G27710, AT3G25130, PRT1, AT2G04305, NEK5, AT4G22900, WRKY62, AT5G59732, AT3G46150, NF-YB12, AT4G38092, AT3G02370, AT5G23460, AT5G39450,
AT1G64490, AT2G13150, TOC64-V, SSR16, PTAC7, AT5G45580, AT2G04810, AT5G18900, SEC8, AT4G00955, AT4G01355, AT3G61340, AT1G58590, AT5G58400, AT3G22415, SYP71, AT4G23820, AT1G47640, COR314-TM2, AT3G04820, PCNA1, SNOR30, AT1G71110, DGK2, UGT71C4,
REME1, ACP3, AT1G04960, CLV1, STL2P, GH9B1, AT3G28140, AT4G21820, AT4G01930, MC7, AT4G28780, DRT102, CRR41, AT1G64500, CRK42, AT3G07080, SDH7, AT3G03828, AT1G20970, AT3G24929, AT4G09649, AT3G49320, AT2G47895, PCS2, AT1G74929,
AT2G46150, AT4G14615, PGIP1, AT4G01335, AT1G72460, VHA-A2, AT2G42490, AT1G45163, AT5G07650, SLK2, AT3G27220, AT3G50570, AT1G74440, AT4G33920, AT2G24040, AT5G60070, AT3G03290, AT5G50335, ADR1-L3, DUR, NF-YC12, LEA, AT2G17970, AT4G20800, AT1G03365,
ENGase85A, AT2G29910, AT5G08300, AT4G14280, CCC1, SCD1, BZIP27, AT1G04890, PMAT1, MAT3, MRB1, AT4G00165, AT1G27060, SPP1, AT1G49050, HB-3, APY1, AT5G18360, AT5G26114, AT3G11920, VIP3, AT5G44320, AT5G25860, AT3G10580, AT1G15640,
AT5G53490, AT5G51610, AT1G65720, WIP4, AT5G58787, RUB3, AT4G27100, DL1, AT5G05720, BTI2, LIP1, AT1G67890, AT1G32975, AT3G07470, PDH-E1 ALPHA, AT3G02190, AT3G16020, FBW2, AT3G60150, AT1G62981, AT2G20670, CEN2, SCL33, LACS8, TIP1,
AT1G27710, AT1G05710, AT3G42160, AT2G17140, AT4G18080, CASP4, AtSec20, AT1G29310, CLP2, PP2-B15, AT1G75150, AT2G41840, PMI1, UBC8, AT3G20885, AT4G33700, AT1G19690, AT3G44020, AT3G09830, AT5G57460, AT1G28510, FLD, AT5G55290, RECQI1, AT1G52360,
BPM5, AT3G47800, AT1G76020, CRK, MUTE, UREF, AT2G16990, AT1G28970, GH9A3, PIL6, AT5G09345, AT4G02300, THX, AT3G52250, CAM9, APRL5, AT2G02840, AT2G16630, AT2G42370, CIB22, AT5G46630, ACO1, AT2G47340, NET3C, AT5G09443,
AT1G49140, AT3G25290, ARR15, AT2G17975, AT3G53490, AtPOT1b, RLP4, AT5G34871, AT3G62370, AT1G33780, AT1G11500, CAT5, AT1G13460, AT3G20370, AT5G01420, AT4G03220, RLM1, AT1G13010, CDKC2, ORC1B, UBP3, SSL3, AT5G26010, AT1G59630, AT1G26090,
AT2G40860, AT3G51180, PGK, CLT1, AT1G11175, AT2G36916, UGT84B2, AT1G60995, AT3G20890, AT4G38260, AT3G52320, XLG1, AT4G38932, AT1G71170, AT5G12310, UBC28, AT5G10820, RANGAP1, AT1G29680, AT5G57400, AT2G26882, ARI15, APG7, AAE13, AT3G13670,
mtLPD1, AT3G21960, CPA, Tic20-V, AT4G18870, AT3G54310, AT1G67390, AT4G19200, AT1G59690, MYB82, AGC1.5, AT2G37660, PnsB5, AT5G19940, ATRER1C1, FIP1[V], AT1G71780, UBC30, IRX14-L, GTG1, NGA3, AT3G48120, AT1G27750, AT5G63250, AT4G38350,
AT1G02210, AT1G03570, AT5G40450, AT4G10970, NAI1, AT1G74410, AT2G36053, CYP718, CPK4, AT1G64830, AT1G12030, AT5G19860, AT5G40660, HIS4, SMT3, AT2G44140, AT2G39750, AT1G22180, AT3G14960, AT3G08930, RS31a, ORP2A, PMEAMT, AT3G02860, AT3G57062,
AT5G01610, GRP2B, AT2G21390, AT2G13363, AT1G53290, STE1, PLDGAMMA1, AT4G28070, CLE14, AT2G27460, AT4G33490, AT3G62120, AT4G03020, AT4G10265, AT3G22470, SK13, AT5G21900, AT5G18190, AT1G09520, SHD, AT1G52590, AT1G62120, AT1G76840, ACO2, AT3G13677,
AT1G15590, PUB24, APG10, AT3G12510, COPT1, AT3G22710, AT2G25770, SMO2-1, AT4G32342, AT3G56820, AT4G01516, SDH1-2, AT4G12940, AT1G12440, SYP81, SGR4, AT2G42835, AT4G29530, AT2G03930, AT4G08800, UBQ11, AT5G24370, AT5G17750, AT5G46530, AT5G27890,
AT1G32660, P4H2, AT4G12050, AT4G08580, AT1G69360, FUT2, AT4G38010, AT2G16190, AT3G49150, 3xHMG-box1, AT5G39865, AT3G61389, AT1G28306, AT2G35680, RID3, CGL1, MEE4, AT3G59980, CNX1, AT1G06480, AT4G00390, AT1G17232, AT1G16040, AT1G80630, GSTU20,
AT3G61755, ERS2, CHIP, ROC5, ITPK1, AT3G06778, AT3G09410, AT5G42960, SCAMP3, AT2G37290, AT4G28915, AT5G47970, AT-P4H-1, ACS9, AT2G22955, AT1G73760, CESA2, AT5G12320, HEN4, AT3G09750, AT5G11480, AT1G48325, AT1G73700, AT4G08170, AT1G23770,
AT1G69090, AT1G61860, TRIP-1, PSD, AT1G67785, AT5G41071, AT1G24240, PGP1, PUM6, AT2G03280, AT5G40155, AT1G62350, AT3G22345, AT4G17850, MEE51, NFU2, DGR2, AT4G37710, AT5G62330, AT3G09470, AT5G08660, SUO, FK, HPA1, AT3G54060,
AT1G70770, UBC16, GSTF6, AT1G48550, AT1G49640, XTH30, AT5G13140, AT2G01460, AT4G21902, AT5G17460, PHT3;3, AT4G14170, ZYP1a, AT3G01202, AGD6, AT1G64650, AT1G55660, PFK5, AT5G25790, AT5G54930, DEG9, NAI2, AT4G31180, AT3G06690, AT5G43670,
RALFL22, AT4G12000, ALS3, AT4G00280, CSP3, AT5G48775, AT3G09690, AT1G20760, AT5G09430, AT4G22750, TIM8, AT4G27657, AT5G01970, AT5G57567, AT5G16870, AT4G01200, AT5G03830, TRM10, AT2G15042, ATB' DELTA, AT5G63240, NRT1.8, AT4G31240, GSTU21, AT5G59080,
LBD19, AT3G24070, AT3G51238, AT3G07550, AT1G09330, LSM3A, AT3G02610, AT4G22650, LOG7, PIRL1, AT1G23960, AT5G27770, AT1G22160, AT3G16990, TOC34, AT3G30390, AT3G47250, AT3G28230, AT3G01660, AT5G37570, AT4G08780, LSH4, AGC1.7, AT1G27350, AT4G39363,
AT5G50000, AT4G10260, AT2G03580, LWD2, BETA-VPE, ZIP7, AT1G16520, AT4G06526, AT5G25280, E1 ALPHA, AT2G45434, VDAC2, AT1G07901, emb1644, AT5G64395, AT1G62421, AT2G21360, AT5G45350, AT2G24395, TOM7-2, HDS, VHA-A1, AT4G10596, AT1G07820, AT3G61010,
SDH6, AT1G23640, AT4G25845, AT3G60790, AT5G46010, AT2G36510, SHV2, AT5G44585, CPK2, AT4G19180, AT5G57840, SR34b, AT1G75360, CYP79F1, AT5G58330, AT2G43270, AT4G02660, AT5G40190, AT4G33070, AT4G26990, AT1G07470, MAB1, UBQ13, AT2G04620, AT1G62680,
AT5G18420, AT4G02450, BPM3, TRFL5, AT2G24615, AT3G16750, AT2G38900, ICK1, AtRZ-1b, AT3G16160, AT2G30120, RLP48, AT5G47490, AT1G10990, PAP2, AT3G01170, MLP43, ACX5, AT1G67330, AT3G52120, AT3G05230, MKK6, RPS28, AT2G20170, AT2G01023,
AT3G02630, RPS6, PRP39, AT1G76940, AT3G23200, AT3G58890, PERK6, 4CL2, ZEU1, LCR25, AT3G62450, AT1G69680, AT3G12040, AT4G01140, PEX22, AT3G24030, NAC066, DRT101, AT1G23230, AGC2-1, AGL51, AT1G65160, AT5G28750, ECT4, AT5G03890,
RCE1, HHP2, AT4G02930, AT5G15254, PKP-BETA1, AT3G66652, AT1G20690, AT3G53320, MEE39, AT1G23880, AT1G61460, AT2G37690, AT5G06930, AT3G44780, AT4G29520, ASL1, PDF1B, ABCG10, AT4G20190, MRN1, AT3G11320, TSC10A, AT1G24230, AT4G21065, AT1G54050,
AT3G58050, AT4G15070, AT2G32060, AT5G05100, AT4G29590, AT5G15700, AT4G38020, CAD1, AT1G13240, SRF1, ENODL7, MOB1-like, VAMP721, LAZ1, AT3G45700, NAC032, cICDH, AT5G19485, TCP17, PLP3b, ERF1-1, GSTU16, AT3G19630, AT1G75280, AT5G37410,
AT3G49610, AT4G06479, AT2G44330, FRS10, AT1G73510, MAPKKK15, AT5G39800, KICP-02, AT4G15030, ACX2, AT3G15710, AT4G15390, AT3G26770, TRH1, U2.5, AT4G18530, AT2G20110, IP5PI, OXA1, AT4G16840, RTL1, AT3G06210, AT3G11720, AT1G14550, AT1G75760,
AT1G27150, AT2G25910, AT3G04750, AT4G09731, AT1G17285, AT1G12850, AT5G64160, BPG2, ORC6, ATG18G, MYB83, AT4G03030, AT1G54070, AT5G19151, AT3G54366, ATAN11, CPR5, AT1G02760, AT1G20790, AT5G11460, AT3G62780, CYP82F1, AT1G34041, PSF2, AT3G53580,
AT3G22100, NF-YC8, AT5G24500, AT5G60615, AT3G17520, AT3G15750, ENDO5, AT3G14395, AT5G37590, AT1G07920, AT3G17370, FDM1, AT5G15805, PRORP3, AT1G75720, AT3G11420, RFNR2, AT2G41380, ABCG9, AT2G23440, AT5G22040, FVE, AT3G21610, CLUB, AT4G31248,
AT5G14470, AT2G45020, RKF2, DAU2, AT5G16210, LSF1, AT4G29700, AT2G04800, AT1G18160, C/VIF1, AT5G19221, GDI, AT1G11620, AT3G21950, XXT4, AT5G66558, SOT16, TIC21, WAKL5, AT4G21640, AT4G16850, AT4G31408, ATX1, AT5G19750, SECE1,
AT1G61780, AT3G05060, SRC2, AT1G54730, AT4G39366, TAP46, CEL5, AT3G17570, AT4G18490, OS9, AT1G53040, HR2, AT5G55720, SAUR28, AT4G16490, AT4G30750, AT3G25120, UBP23, GSA2, EMB3120, GC5, AT5G35460, AT1G28070, AT3G41768, AT7SL-1,
AT1G64820, AT5G15320, LHCB4.1, ARF22, AT1G34095, AT5G44050, IAA28, AT5G10980, AT5G53330, AT3G22670, BCA5, AT1G64590, AT1G55450, AT1G72140, AT1G22850, AT4G16670, AT1G65150, AT2G34340, AT1G48540, AT3G49142, AT2G39280, PLDALPHA1, RAN3, AGD7, NAC099,
AT2G15710, AT2G26230, AT3G32930, AT4G07390, GNC, AT1G79120, AT1G02020, AT4G31340, AFO, CFIM-25, AT4G30940, ATPK7, AT3G18800, AT1G14010, AGD2, UTR3, LCR66, AT1G15740, AT1G30780, AT4G19070, HTA13, HHP5, FAAH, AT1G60130, AT1G18720,
AT4G35905, AT1G12470, RAD5, AT3G02330, AT1G06650, AT4G30097, AT3G50350, AT4G16450, PEX3-1, AT2G24350, PWP2, MYB65, AT3G55485, GC6, AT2G42340, AT5G09445, SAR1B, SMP2, AT1G49150, RAB18, HSBP, LETM1, FAB1B, RBR1, AT1G22860,
AT5G48460, AT3G25573, XTH11, AT2G01554, AT5G61110, AT5G28465, TPS1, AT1G57765, NDA2, AT3G03060, DL3, AT2G44820, VPS60.1, BSMT1, MEE69, AT1G64020, AT3G05400, OCT1, MS1, AT1G28730, AT1G52710, ML3, AT3G15430, AT5G20660, AT1G78895,
CAL, AT1G53690, AT2G43018, AT1G47350, AT4G40040, CCT2, AT2G44310, ARASP, PDIL2-3, RFO1, AT3G14670, AT5G58510, AT2G20930, AT2G41750, AT5G42530, AT2G04378, AT5G21050, PTB1, AT2G38740, FOLT1, BBD1, AT1G50510, MIR172b, BZIP60, KAB1,
AT4G37608, AT4G35750, AT5G57830, AT5G07315, OXS3, AT4G33910, RRTF1, AT1G45545, AT2G45290, AT2G24600, LCR60, AT3G53965, AT1G11560, AT5G51510, EMB2271, WRKY7, AT2G10440, AT5G25470, AT1G67148, AT2G47210, AT5G15610, MDP40, AT2G19310, PDF2, DHDPS1,
AT5G01990, PEX3, AT4G17580, PRSL1, AT5G55570, AT3G43432, AT1G20967, AT1G18830, AT3G25950, CUTA, ARPC4, AT2G46000, AT5G38212, AT4G12060, AT1G23440, AT3G18779, SMB, AT1G52990, GLB3, AT2G07676, RER1B, CDR1, AT4G29710, AT1G70185, FD4,
AT1G03743, AT1G54240, AT4G11230, AT5G48860, HIT1, AT2G30942, AT3G57680, SARD1, AT3G52360, AT1G48210, GLIP2, AT4G27652, AT3G29633, WSD1, AT4G31420, AT5G28040, AT3G49080, HAC2, AT5G62930, AT5G49220, AT4G00238, AT5G35510, AT1G50630, CIP8, CYP79A4P,
IQD22, CLF, AT5G46870, AT2G28200, HD2B, AT4G36150, NTL9, AT3G07565, CLC-C, AT3G62710, AT1G51900, AT4G19925, AT2G04390, AT5G48780, AT5G51780, AT5G38610, AT4G35530, AT2G34357, AT5G58390, IRE1-1, TSC10B, CPB, AT4G27745, AT1G48900, AT5G45630,
AT4G31060, AT2G16270, AOX2, AT4G16141, HSP60-2, UBC7, AT5G38490, AT3G15550, LTI30, AT5G11570, AT1G54450, FPS2, AT1G61390, HR1, SS2, TPR7, NUP1, AT3G59450, ABCB27, PSBX, DGK1, ZF3, AT5G02502, GPAT9, WNK8,
AT1G57850, FH19, TOZ, REV7, PXMT1, AT1G80890, AT5G27470, AT5G51300, AT3G54085, PK3, APG2, ECT5, AT1G48150, AT3G09800, RUG2, AT4G01735, AT3G44580, ARF15, AT1G64140, AT3G07590, AT5G60280, AT1G14225, AT1G09870, AT4G36560, RPS5,
AT2G32840, AT1G21660, AT4G12210, MAP65-2, AT1G67930, CAD6, AT5G58520, TUA4, AT3G57110, PHOT1, NPR1, IDH-VI, AT3G45990, AT5G51970, AT4G08790, ELF5A-1, AT3G05320, AT3G56870, RIE1, AT3G03341, GXMT1, AT3G26860, AT1G77340, AT4G37022, AT3G17280,
AT2G18400, AT4G27840, AT3G62422, AT5G65910, AT1G32710, AT5G01460, ATSLY1, AT2G37960, MYB68, AT2G04700, AT3G62640, MIR867, AT5G12450, RPA70D, HAG2, AT5G17370, AT3G27555, BSK9, AT1G77370, PP2A, AT4G24370, AT1G28160, AT5G07152, AT1G71180, CLE21,
MYB89, AT5G60310, AT5G41630, SKdZeta, AT3G51190, AT1G77750, AT3G28430, AT5G10710, AT1G71080, CRB, AT1G74910, AT4G31355, AT2G12945, AT1G50350, PER1, AT4G13955, AT5G29560, AT1G21790, AT5G09310, AT1G64760, AT5G35970, MIR831, LDL1, AT5G09540, LCD,
LRL1, AT5G21005, AT5G19150, AKR2B, AT1G10820, AT5G13340, AT1G66810, NEDD1, AT4G17505, AT3G53630, mMDH2, AT5G42460, SLOMO, BGLU8, LZF1, MYB4R1, MEE65, AT1G63210, AT5G18085, PP2-B4, AT1G75600, RTFL12, AT2G27480, MGT6, NTL,
TOP6B, AT5G64090, CSLC6, AT3G25590, AT5G61830, AT3G60660, AT4G40080, AT3G50880, AT3G50170, AT5G41320, AT4G27270, AT3G43250, AT3G45440, ATL4H, AT1G10110, GTE7, PIA1, YAK1, AT1G68300, AT5G03452, AT4G22240, AT3G26990, SPPL3, AT5G58090, AT1G66450,
AT4G16748, OTS2, AT5G06360, NUA, SAC3B, AT2G38365, VPS54, GIS, ABCB12, AT1G01710, ROPGEF2, SLAH2, AT2G34985, AT4G24973, CPSF73-II, AT1G56420, AT2G17295, AT4G09810, RTFL11, FHY1, AT3G51990, AT3G59370, AT5G26110, RRP4, AT2G33180,
AT1G30880, AT3G49910, AT2G32580, AT1G07220, AT1G29030, AT3G10900, AT3G13410, AT3G50850, AT2G22660, AT2G36835, PAH2, AT1G14060, AT1G02370, ARP2, AT4G20330, AT5G43660, WRI1, AT1G45160, HVA22C, AT1G73710, AT5G05480, AT5G55530, AGP21, AT5G18540, AT3G58270,
AT3G07185, AT2G22425, AT1G49990, AT2G31018, AT2G02160, SCAB1, AT2G27389, CFM2, ZCW7, IPT1, AT5G15640, PnsL2, AT1G06930, AT4G11355, DOT3, RGTB2, SAF1, AT1G80865, AT3G49410, AT5G08535, AT1G78915, EDA2, AT1G78850, ALG10, AT5G12850,
AT2G06420, MIR2111a, VPS46.1, AT2G43640, AT4G33370, GLY2, PHB2, AT4G12760, AT5G61220, AT1G20580, SIG2, AT3G11780, NMT1, AT5G16300, AT1G57565, AT3G50337, AT1G23000, AT3G14750, AT5G52190, AT1G30910, AT4G22850, AT3G10260, AT3G49710, AT3G25720, AT3G56580,
AT1G24510, AT1G34030, AT4G14190, AT4G15430, AT4G33290, DET3, AT5G15670, AT1G01920, BAG2, AT3G09890, ENODL9, AT2G27900, AT1G27400, RHM3, DAR7, ADF4, AT5G63900, AT1G71940, PIRL3, DHNAT1, HEMC, CRL1, AT5G52030, EMB2775, AT1G67460,
AT5G35740, AT4G12334, AT3G19235, BZIP49, AT2G43280, FTSH12, SEN1, AT5G55520, AT4G24975, AT5G20430, OTP84, AT1G14210, SQE2, AT5G43930, GONST4, AT5G22550, AT1G24060, AT1G79420, CHX3, LARP6b, CSI1, AT1G14315, AT2G25800, HFR1, AT5G04390,
AT3G48960, AT1G16350, AT5G62510, AT4G19190, CID11, CAX4, AT3G03180, UBP6, AT3G12460, MMZ3, AT5G67620, CAT1, AT5G66675, AT3G46658, ANN5, AT4G02760, GA2OX8, AT3G07230, AT1G59970, AT1G65170, AT1G13500, AT1G52130, AT4G37090, AT5G15870, AT4G23730,
CAM5, AT1G23600, BIA1, CAX9, AT4G15680, AT3G61180, UGT78D1, ATMAK3, QQS, AT1G06630, AT1G21529, AT3G04330, AT5G39030, THY-1, AT2G11890, AT1G52347, ELC, AT5G07572, AT5G64150, NSL1, AT3G06870, RABG3A, AT5G66480, MEMB11, AT4G08867,
AT5G53360, AT1G55675, AT5G51570, AT5G64670, PMD1, AT1G28260, RALFL26, YUC7, AT3G24612, AT3G58860, AT1G11230, AT3G12590, AT1G53410, PDIL1-3, AGP18, KUP5, AT2G20635, AT5G48270, GEX3, RPL23AA, FHL, REN1, AT2G29605, 2A6, IAR3,
AT1G64290, EMB2757, EMB2654, AT3G52240, AT5G42930, BGLU22, PDE312, AT4G15710, SMAP1, AT4G02360, AR791, AT2G20470, AT3G27900, AT5G09450, BZIP28, AGP17, AT3G14780, IMPA-6, AT1G80745, AT2G36700, AT5G54855, AT4G13110, AT1G61790, AT1G73020, AT5G59055,
XRN4, AT3G04860, FRO2, LCR45, RALFL28, AT5G59070, AT2G18840, EIF4A-2, AT1G76400, AT1G15150, AT1G36992, AT3G27473, RPL24, AT1G77570, COL3, RR5, AT1G70518, VAB3, OASA2, BIR6, RALFL18, U6-26, iqd15, AT4G33540, AT1G02700,
AT4G05070, AT3G17680, AT1G21340, AT3G09430, LIN2, AT1G48745, AT1G20100, ARFA1B, AT1G48040, UBC36, AT5G14680, HSP21, ORP4B, BGAL10, NPH4, AT3G59570, BBX21, AT4G21950, ATMDAR2, AT1G17450, AT1G20800, PUP18, AT5G16640, USP, AT3G61500,
AT5G61910, AT3G43540, AT1G09195, SYP41, FaTA, AT1G36920, AT5G22794, AT1G71980, AT1G63010, SNM1, RAB11c, AT5G55640, AT1G12450, AT1G36070, AT1G08170, AT3G23910, RHF1A, AT2G32050, AT5G05880, AT4G36140, AT1G08360, SPPL5, BAP1, AT2G38600, ATDAD1,
AT5G56810, ORP2B, AUG4, AT3G46901, AT3G15420, AT3G23171, AT5G20170, EMB1075, GTC2, ECHIA, AT1G64470, ECP63, AT3G03370, AT3G01327, MEE31, AT5G01130, AT1G19970, PUM12, AT4G02400, EYA, AT1G17744, AT4G16900, VSR4, AT4G14480, AT4G08868,
CHX2, AT1G17640, SKL2, AT1G09130, TIM17-1, SDG20, AT3G52941, AT5G50880, GR-RBP5, AT3G50540, AT3G24820, CYP76C5, AT1G14390, AT3G54625, AT2G41930, AT4G35840, AT1G04850, COP13, FLA3, PRA1.G1, BGAL16, PRF5, AT1G26320, AT1G67325, AT1G50650,
SKP1, AT2G44710, ASE3, AT3G03726, AT1G60670, AT2G30540, CYCP4;3, AT4G26582, AT5G57730, AT1G20225, AT3G41762, AT1G07440, AT2G04230, AT5G28642, AT1G05920, AT2G04080, ATI1, AT4G20970, AT4G15970, ERD2, AT4G27190, AT5G07950, AT3G03350, QUL2, AT2G17705,
AT3G03580, AT1G12960, AT3G44940, AT2G24830, MIR403, AT4G26410, AT2G29679, AT4G01897, AT5G42640, AT5G52480, AT4G15740, AT1G51610, MOS11, AT1G05720, MIR846, ECH2, AT5G42825, AT3G50550, BBX12, AT4G11630, AT1G78880, AT1G33360, DER1, AT5G65560, AT5G02740,
AT2G04360, AT3G13433, NF-YB10, KCR1, AT5G11070, SYP43, AT4G03038, AT5G49015, MEE40, AT5G55045, HDH, AT3G46650, AT3G44150, AT2G30320, AT1G30860, AT5G49120, AT5G35180, RCK, AT2G01720, SAUR27, AT3G10180, YSL7, AT5G27230, AT3G53250, CLASP,
AT4G02110, AT3G16740, AT2G26600, PSBQA, MIR843, AT4G39360, AT3G12640, ZFP6, AT5G64180, AT3G63095, GLIP3, AT2G35450, AT3G56570, AT3G58193, TPS7, RABH1e, BIO2, AT2G31425, AT3G26550, ZAT6, TPR5, PREP2, AT5G58570, AT5G53310, AT5G54215,
RD22, AT1G77220, AT2G33735, UPL2, AT4G24290, AT5G04600, GCT, VPS9A, AT1G52320, AT4G12590, PME1, AT3G61770, FRO1, AT5G61260, AT2G40280, AT3G25090, AT3G24093, AT5G65207, AT4G01595, AT4G35370, AT2G15280, ATK1, AT3G22350, ADK, BGAL17,
TIC, AT5G41730, NUDT22, AT4G11610, AT3G60980, AT5G05220, AT5G55600, LPP4, POM1, AT1G44130, AT5G40040, TO1, AT5G46150, AT1G66130, VPS25, AT4G23860, AT3G57750, AT4G10720, AT5G38300, AT2G40800, AT2G43600, AT3G09490, LSH3, U2.2, AT3G03305,
AT5G04700, AT5G16235, MYB1, ATXR6, G6PD5, SKIP4, OCT4, DSI-1VOC, AT2G45810, RRA2, AT4G01023, AT1G14688, BAG3, BCA3, SPPL4, AT2G37670, RABA1g, AT3G29760, CYP704A2, AT1G21610, CSN5B, AT1G80550, MORF4, AT1G60750, AT3G13590,
COR413-PM1, LCR32, AT5G40490, AT4G24380, IRT3, AT1G31835, TPX2, ARF19, AP19, AT5G47890, ATB BETA, AT1G56620, AT1G17410, AT1G12211, AT5G46620, AGL17, AT4G23271, AT3G19615, SDE3, AT5G48730, AT3G50845, GSTF3, PLDP1, AT3G53330, AT2G15560,
MRH1, AT1G23750, MIR866, AT3G16510, SHM4, AT3G45710, AT5G10730, AT5G48370, AT5G57345, ORC1A, DI19, CHX11, MYB28, AT5G47635, AT2G33220, AT1G19930, AT1G20920, AT3G07180, BAP2, AT3G55180, AT5G64680, AT3G13930, AT4G33970, TRM14, AT5G44970,
AT5G45670, AT3G04930, rps15ab, AT5G44330, AT1G12830, AT2G31810, POB1, ROPGEF4, AT3G56740, AT1G29660, AT2G47480, AT2G43660, AT5G02080, LUL1, AT1G51270, ERD4, TBL4, IRX9-L, AT2G31725, AT1G19394, KNAT2, AT3G10630, AT2G02900, AT5G37670, AT4G14272,
GCH, AT1G32670, AE7, AT5G03900, AT1G65200, AT3G62280, AT5G18800, SESA5, TUB1, SCRM2, AT3G56020, MGP, AT3G11160, AT1G51930, AT1G13755, AT3G48830, AT5G37900, AT1G71740, HBI1, AT5G10580, AT5G48605, AT2G37100, AT2G44090, AT1G61150, AT2G44300,
AT1G09812, AT5G17540, AT5G26320, AT4G38940, AT4G17760, AT3G15740, AT5G24390, SNF7.1, AT3G23600, bHLH093, AT1G27260, LRS1, ABCG17, AT1G47800, PR5K, PEX7, AT1G35290, MEE66, AT4G26350, AT5G03905, MIR166a, AT3G18815, AT5G63350, AT3G25160, AT1G47810,
PRXCA, AT2G39960, UGT84A3, AT4G08210, AT1G07070, PUT2, AT2G24340, LpxK, AT1G55050, AT5G01350, HYD1, AT3G07580, FLA14, ARP8, AT4G02405, AT3G01160, ERF1-3, AT5G54830, MCT2, MYB16, AT4G03135, AT1G69330, AT3G02620, AT5G16740, TRM20,
TON1B, AT3G02840, AT2G06845, RHL2, AT1G70030, AT1G34220, AT4G12650, AT3G13780, AT1G22270, AT3G07500, AT1G69980, AT3G12910, AT5G41130, MIR781a, AT5G02720, AT3G46710, ECHID, emb2738, PS2, AT4G36170, AT5G18200, AT3G46800, AT2G32310, RBP45B, AT5G02210,
AT2G38300, DDB1B, AT4G32620, RBOHD, AT5G64490, AR192, BGLU1, AT4G32160, AT5G02811, AT1G72690, AGL21, HOT5, AT1G06240, AT4G37895, AT2G43540, AT1G06925, AT4G10800, RWA4, NUDT12, AT1G20250, AT3G58060, OFP11, AUG5, ACBP4, AT4G37432,
AT1G27210, AT1G21835, AT4G02720, LACS1, UBC32, AT2G18200, AT5G39120, AT2G44510, AT3G56030, NPY2, AT4G22580, AT5G02920, SNAP30, AT3G17850, IRX14, AT3G13275, CLC-D, MAP2A, AT4G23380, AT5G16200, AT1G55460, AT3G26630, IPP2, AT3G60060, PYL3,
AT2G35820, CID13, AT1G52600, AT4G37690, MPK19, AT1G17080, AT5G63260, AT1G68250, AT1G01500, AGP41, AT5G66520, AT2G23040, AT2G25690, AT4G24026, SERK4, AT1G33350, SETH3, AT5G64010, RGP1, ANAC026, AT3G26020, MIR865, AT1G53620, CBL1, NCBP,
VPS9B, MIND, VAG2, AT1G64340, AT4G03010, AT5G11500, SLD1, AT4G14320, AT1G51430, AT4G16400, WIN1, AT1G62190, AT5G50290, AT5G25310, WRKY35, AT5G14430, EIF4E, BGLU17, SIC, SPR1, HIK, MIR827, PAO2, HDA7, PDS1,
AT5G63830, CYCP4;2, AT5G04020, SUB1, AT3G44850, AT3G58110, AT1G64330, GSTU15, AT5G62240, UBQ14, AT4G11680, AT3G55170, AT3G19002, BIP1, NPC4, AT1G19170, AT5G65990, PRA1.B3, AT1G21738, PP2C74, AT2G16870, LIP2, AT2G30480, EIF3G1, AT5G61240,
TBL6, AT5G10660, ABCE2, AT1G16860, AT2G37230, AT5G14720, AT5G06520, AT3G10210, AT5G45290, AT1G16810, IMPA-5, ALG3, AT5G65609, AT1G29950, AT1G47495, AT4G17910, AT3G52950, AT1G11660, AT4G24025, VPS26A, AT4G14500, AT3G07790, AT1G22600, MIR402, SNRK2.4,
RAB6A, AT3G58030, AT2G25350, AT2G38820, AT3G46540, AT2G15020, AT2G30933, AT5G38760, AT5G05710, AT5G38820, ARF23, CHIL, AT1G70180, OBP3, AT1G12663, MTO3, COB, AT5G11820, AT2G24510, AT4G16660, NAS1, AT1G10580, MEF9, TRFL7, RSW10,
AT3G54440, AT1G64460, AT1G30930, AT3G17670, MIR395f, GRXC1, AT3G61090, FLS6, GDPD4, CLT2, AT1G48170, ACT2, VLN1, ATVPS33, AT1G26220, AT3G14160, TRFL3, AT1G35430, GNL1, AT4G16710, PHS1, AT2G43990, AT1G63630, AT2G44735, PP2-A8,
AT4G19900, RGF4, RDH2, AT2G01560, AT1G66190, RS2Z32, AT5G54165, GAMMA-TIP, AT5G25070, AT3G17380, AT1G32970, AT2G30780, SYP124, EXO84B, SNAP29, AT5G28288, AT4G31130, BETA-UP, NADK1, AT2G21930, TRS120, AT5G27860, AT3G61105, AT3G26360, AT2G45670,
PUX3, AT4G16745, AT1G14240, AT1G63610, AT1G22100, ABCB3, AT4G16060, GH9B13, AT1G73770, PLP1, ATOEP16-2, AT1G11572, AT5G16810, RLP56, AT2G39270, APG9, AT4G39986, AT4G38730, AT2G41970, AT5G27950, WAKL1, AT4G11845, AT4G31040, AT2G39320, AT1G18760,
AT4G20340, HSP90.1, AT3G60075, AGL93, AT1G05220, P40, CRF9, GIP2, HGPT, AT4G01865, AT3G13672, AT2G36920, AT5G37485, PAB1, AT2G27130, MED22B, EDR1, MIR847, AT5G22760, AT1G54530, AT4G24231, AT5G07620, PAP24, AT5G16240, AT3G55410,
AT4G10950, HEME1, AT5G35926, VPS45, AT4G17920, AT1G23890, SIM, AT4G00590, AT5G22840, SVL4, AT1G17545, AT5G24313, AT4G35140, AT4G30000, AT4G39670, AT3G19240, AT5G18730, AT1G34060, AT4G36945, AT5G10740, AT3G01570, AT5G45460, AT2G23780, AT4G16970, PPR336,
XIJ, AT5G44950, SPDS3, ATSYTF, AT2G16594, AT3G06320, ESB1, AT3G51390, DIT2.1, AT3G46490, AT4G23205, AT1G69100, AT2G42130, DPA, AT5G24340, AT3G19800, AT2G33760, VRN2, ZYP1b, AT4G04190, AT1G49840, UREG, AT5G55132, CIB1, AT4G36648,
AT3G01345, AT3G21215, AT4G29090, NFXL2, AT4G01935, AT2G27730, SVR3, AT5G17960, AT1G47790, AT1G61255, AT3G19610, CRK20, AT3G25060, AT3G48570, AT1G22610, AT1G49650, AT5G54920, AT3G20700, AT2G27285, RAP2.1, UGD2, WRKY50, AT1G24250, AT2G40233, LSH6,
AOP1, AT4G26390, AT3G43290, AT4G06490, AT1G67365, ATHAL3B, AT1G20810, AT3G15909, AT2G38710, EGY2, ATZW10, AT4G16915, ARR7, TTG2, AT2G29880, AT1G73920, FAR7, AT1G62420, AT3G57970, AGL78, AT5G57655, DELTA-TIP, AT3G51010, SP1L3, AT1G79540,
RPN13, BUB3.2, AT1G35420, AT4G26190, UFD1, AT1G17430, AT1G28740, AT5G08580, AT5G11840, AT3G60440, AT3G08750, AT2G10921, AT1G48190, AT4G01328, AT2G17442, AT1G63740, AT3G20690, AT4G14060, CYCB2;3, AT2G28720, AT2G36810, AT5G42504, DRP4A, AT5G28830, AT1G54220,
AT1G48530, AT5G55670, AT5G09850, AT4G22760, AT2G31945, UAP56a, AT3G05270, AT4G11030, AT2G13547, AT1G16515, AT1G18560, AT1G70270, AT5G01700, NTF2A, CMT2, AT5G01800, PUB43, J3, AT4G33310, AT5G20700, AT1G13230, AT1G63110, AT4G26255, AT5G44410, CASP,
AT1G20735, AT5G43310, AT5G65040, AT4G12850, MIR858a, AT4G16980, AT5G02510, AT5G24940, HYP1, AT1G76240, AT3G62790, AT1G61450, AT3G10190, AT3G44970, AT3G43110, MIR859, BASL, AT3G61560, AT5G17680, UCH2, AT5G55790, AT5G20370, AT1G52270, AT1G15885, AT1G53210,
PSRP4, AT3G31950, AT5G10745, AT4G12930, AT1G69070, AT1G30300, AT4G08455, PIS1, AT1G16770, CUC1, AT1G49405, EXPB3, DAN1, AT1G28375, AT5G19430, OCP3, AT1G78800, AT1G72620, AT5G52530

Family: C2C2gata
Product: GATA transcription factor 20
GEO sample: GSM1925215
